Organism: Homo sapiens
Source: Harmonizome dataset Reactome Pathways 2024
Set type: pathway
Association: protein-pathway associations from curated pathways
Measurement: association by literature curation

Genes (315):
ACKR3, ADCY1, ADCY2, ADCY3, ADCY4, ADCY5, ADCY6, ADCY7, ADCY8, ADCY9, ADORA1, ADORA3, ADRA2A, ADRA2B, ADRA2C, AGT, AGTR2, AHCYL1, ANXA1, APLN, APLNR, APP, BDKRB1, BDKRB2, C3,
C3AR1, C5, C5AR1, CALM1, CAMK2A, CAMK2B, CAMK2D, CAMK2G, CAMK4, CAMKK1, CAMKK2, CASR, CCL1, CCL13, CCL16, CCL19, CCL20, CCL21, CCL23, CCL25, CCL27, CCL28, CCL4, CCL4L1, CCL5,
CCR1, CCR10, CCR2, CCR3, CCR4, CCR5, CCR6, CCR7, CCR8, CCR9, CDK5, CHRM2, CHRM4, CNR1, CNR2, CORT, CREB1, CX3CL1, CX3CR1, CXCL1, CXCL10, CXCL11, CXCL12, CXCL13, CXCL16,
CXCL2, CXCL3, CXCL5, CXCL6, CXCL8, CXCL9, CXCR1, CXCR2, CXCR3, CXCR4, CXCR5, CXCR6, DRD3, DRD4, FPR1, FPR2, FPR3, GABBR1, GABBR2, GAL, GALR1, GALR2, GALR3, GNA11, GNA14,
GNA15, GNAI1, GNAI2, GNAI3, GNAL, GNAQ, GNAS, GNAT1, GNAT2, GNAT3, GNAZ, GNB1, GNB2, GNB3, GNB4, GNB5, GNG10, GNG11, GNG12, GNG13, GNG2, GNG3, GNG4, GNG5, GNG7,
GNG8, GNGT1, GNGT2, GPER1, GPR17, GPR18, GPR183, GPR31, GPR37, GPR37L1, GPR55, GPSM1, GPSM2, GPSM3, GRK2, GRM2, GRM3, GRM4, GRM6, GRM7, GRM8, HCAR1, HCAR2, HCAR3, HEBP1,
HRH4, HTR1B, HTR1D, HTR1E, HTR1F, HTR5A, INSL5, ITPR1, ITPR2, ITPR3, KNG1, KPNA2, LPAR1, LPAR2, LPAR3, LPAR5, MAPK1, MCHR1, MCHR2, MTNR1A, MTNR1B, NBEA, NMS, NMU, NMUR1,
NMUR2, NPB, NPBWR1, NPBWR2, NPW, NPY, NPY1R, NPY2R, NPY4R, NPY5R, OPN1LW, OPN1MW, OPN1SW, OPN3, OPN5, OPRD1, OPRK1, OPRL1, OPRM1, OXER1, OXGR1, P2RY12, P2RY13, P2RY14, P2RY4,
PCP2, PDE1A, PDE1B, PDE1C, PDE4A, PDE4B, PDE4C, PDE4D, PDYN, PENK, PF4, PLA2G4A, PLCB1, PLCB2, PLCB3, PLCB4, PMCH, PNOC, POMC, PPBP, PPP1CA, PPP1R1B, PPP2CA, PPP2CB, PPP2R1A,
PPP2R1B, PPP2R5D, PPP3CA, PPP3CB, PPP3CC, PPP3R1, PPY, PRKACA, PRKACB, PRKACG, PRKAR1A, PRKAR1B, PRKAR2A, PRKAR2B, PRKCA, PRKCD, PRKCG, PRKX, PSAP, PTGDR2, PTGER3, PYY, RGR, RGS1, RGS10,
RGS11, RGS12, RGS13, RGS14, RGS16, RGS17, RGS18, RGS19, RGS20, RGS21, RGS22, RGS3, RGS4, RGS5, RGS6, RGS7, RGS8, RGS9, RGSL1, RHO, RLN3, RRH, RXFP3, RXFP4, S1PR2,
S1PR3, S1PR4, S1PR5, SAA1, SRC, SST, SSTR1, SSTR2, SSTR3, SSTR4, SSTR5, SUCNR1, TAS1R1, TAS1R2, TAS1R3, TAS2R1, TAS2R10, TAS2R13, TAS2R14, TAS2R16, TAS2R19, TAS2R20, TAS2R3, TAS2R30, TAS2R31,
TAS2R38, TAS2R39, TAS2R4, TAS2R40, TAS2R41, TAS2R42, TAS2R43, TAS2R45, TAS2R46, TAS2R5, TAS2R50, TAS2R60, TAS2R7, TAS2R8, TAS2R9

Set: G alpha (i) signalling events
Link: https://reactome.org/PathwayBrowser/#/R-HSA-418594
